Organism: Homo sapiens
Source: Enrichr library Jensen DISEASES
Set type: genes associated with a disease
Resource: http://diseases.jensenlab.org/

Genes (10):
RPS18, NYX, PRDM5, CHST6, NMT1, RPS29, VSX1, LOXL3, RPS27, LOXL4

Gene set: Irregular astigmatism
